EMC1-AS1
Homo sapiens, Enrichr library lncHUB lncRNA Co-Expression

Set type: genes whose expression correlates most with the named gene across public RNA-seq samples
Resource: https://amp.pharm.mssm.edu/lnchub/

Genes (100):
- ATP13A2 (ATPase cation transporting 13A2)
- AUNIP (aurora kinase A and ninein interacting protein)
- CAD (carbamoyl-phosphate synthetase 2, aspartate transcarbamylase, and dihydroorotase)
- CALU (calumenin)
- CCDC134 (coiled-coil domain containing 134)
- CD109 (CD109 molecule)
- CENPI (centromere protein I)
- CEP104 (centrosomal protein 104)
- CEP295NL (CEP295 N-terminal like)
- CEP85 (centrosomal protein 85)
- CKAP2L (cytoskeleton associated protein 2L)
- CLPB (ClpB family mitochondrial disaggregase)
- CLSPN (claspin)
- CLSTN1 (calsyntenin 1)
- CPLANE2 (ciliogenesis and planar polarity effector complex subunit 2)
- CSNK2A3 (casein kinase 2 alpha 3)
- DCLRE1B (DNA cross-link repair 1B)
- DDI2 (DDI proteasomal shuttling factor 2)
- DDOST (dolichyl-diphosphooligosaccharide--protein glycosyltransferase non-catalytic subunit)
- DEPDC1 (DEP domain containing 1)
- DFFA (DNA fragmentation factor subunit alpha)
- DHDDS (dehydrodolichyl diphosphate synthase subunit)
- DOCK7 (dedicator of cytokinesis 7)
- DPH2 (diphthamide biosynthesis 2)
- E2F7 (E2F transcription factor 7)
- EIF4G1 (eukaryotic translation initiation factor 4 gamma 1)
- ELOA (elongin A)
- EMC1 (ER membrane protein complex subunit 1)
- ENO1 (enolase 1)
- EXOSC10 (exosome component 10)
- EYA3 (EYA transcriptional coactivator and phosphatase 3)
- FBXL18 (F-box and leucine rich repeat protein 18)
- FBXO42 (F-box protein 42)
- FOXO3B (forkhead box O3B)
- GANAB (glucosidase II alpha subunit)
- GMEB1 (glucocorticoid modulatory element binding protein 1)
- GNB1 (G protein subunit beta 1)
- GNL3L (G protein nucleolar 3 like)
- HARBI1 (harbinger transposase derived 1)
- HCFC1 (host cell factor C1)
- ICMT (isoprenylcysteine carboxyl methyltransferase)
- INCENP (inner centromere protein)
- KIF4B (kinesin family member 4B)
- KLHL21 (kelch like family member 21)
- KPNA6 (karyopherin subunit alpha 6)
- LUZP1 (leucine zipper protein 1)
- LZIC (leucine zipper and CTNNBIP1 domain containing)
- MFN2 (mitofusin 2)
- MROH8 (maestro heat like repeat family member 8)
- MTOR (mechanistic target of rapamycin kinase)
- MUL1 (mitochondrial E3 ubiquitin protein ligase 1)
- NOL9 (nucleolar protein 9)
- NOMO1 (NODAL modulator 1)
- NOMO2 (NODAL modulator 2)
- NOMO3 (NODAL modulator 3)
- NPHP4 (nephrocystin 4)
- NUP188 (nucleoporin 188)
- NUP205 (nucleoporin 205)
- PANK4 (pantothenate kinase 4 (inactive))
- PGAM4 (phosphoglycerate mutase family member 4)
- PLEKHM2 (pleckstrin homology and RUN domain containing M2)
- PLOD1 (procollagen-lysine,2-oxoglutarate 5-dioxygenase 1)
- PLXNA1 (plexin A1)
- POLR1A (RNA polymerase I subunit A)
- POLR3D (RNA polymerase III subunit D)
- POM121C (POM121 transmembrane nucleoporin C)
- PPP1R8 (protein phosphatase 1 regulatory subunit 8)
- PRKDC (protein kinase, DNA-activated, catalytic subunit)
- PRRC2A (proline rich coiled-coil 2A)
- RNASEH1 (ribonuclease H1)
- RPAP1 (RNA polymerase II associated protein 1)
- SAP130 (Sin3A associated protein 130)
- SELENON (selenoprotein N)
- SF3A1 (splicing factor 3a subunit 1)
- SLC7A1 (solute carrier family 7 member 1)
- SNRNP40 (small nuclear ribonucleoprotein U5 subunit 40)
- SPATA21 (spermatogenesis associated 21)
- SPEN (spen family transcriptional repressor)
- SRM (spermidine synthase)
- SZRD1 (SUZ RNA binding domain containing 1)
- TEX22 (testis expressed 22)
- TGFBRAP1 (transforming growth factor beta receptor associated protein 1)
- TMEM201 (transmembrane protein 201)
- TSGA13 (testis specific 13)
- TTC4 (tetratricopeptide repeat domain 4)
- TXLNA (taxilin alpha)
- UBE4B (ubiquitination factor E4B)
- UBIAD1 (UbiA prenyltransferase domain containing 1)
- UBR4 (ubiquitin protein ligase E3 component n-recognin 4)
- UBXN2A (UBX domain protein 2A)
- URB2 (URB2 ribosome biogenesis homolog)
- USP48 (ubiquitin specific peptidase 48)
- WASF2 (WASP family member 2)
- YARS1 (tyrosyl-tRNA synthetase 1)
- ZFP64 (ZFP64 zinc finger protein)
- ZFP91-CNTF (ZFP91-CNTF readthrough (NMD candidate))
- ZNF324B (zinc finger protein 324B)
- ZNF526 (zinc finger protein 526)
- ZSCAN20 (zinc finger and SCAN domain containing 20)
- ZSCAN22 (zinc finger and SCAN domain containing 22)
